Transcription factor: TFAP2C (transcription factor AP-2 gamma) (part 1 of 11)
Species: Homo sapiens
Database: UniBind robust binding sites
Method: ChIP-seq peaks with a well-placed motif match, within 1000 bases of a transcription start site; from most of the collection's experiments

Genes with a site, most supported first (27377):
USP33, ELF3, CDK18, KLC2, LOC124902694, SLC29A2, CCND1, P2RY2, LOC124902709, PICALM, LRRC23, ENSG00000111671, RPL13P5, RESF1, ENSG00000255760, LETMD1, MYCBP2, LOC127898562, CFDP1, AC009163.7, KLHL11, SLC25A42, ZNF566, ZNF566-AS1, SERTAD3,
ENSG00000226239, STX16, STX16-NPEPL1, TPRA1, LARP1B, ENSG00000289031, CASP9, YTHDF2, ENSG00000289291, CYB561D1, RBM15, RBM15-AS1, PRKAB2, ENSG00000180867, AC242426.2, TDRKH, TDRKH-AS1, S100A1, S100A13, SLC39A1, AL358472.4, RUSC1, RUSC1-AS1, DDX59, DDX59-AS1,
TMEM9, PPP1R15B, ENSG00000288934, DRC8, ENSG00000272195, WDR37, HK1, NOC3L, AVPI1, SUFU, BAG3, ENSG00000289518, SYT7, HNRNPUL2, HNRNPUL2-BSCL2, MACROD1, RASGRP2, DPP3, ENSG00000255517, LRFN4, SSH3, RSF1, AAMDC, NLRX1, MSANTD2,
MSANTD2-AS1, LINC00612, A2M-AS1, YARS2, AC087588.3, CERS5, SLC4A8, ZC3H10, BAZ2A, EEA1, NUAK1, SBNO1, SBNO1-AS1, MIR8072, PXMP2, POLE, ENSG00000256632, PARP4, AKAP11, ENSG00000258537, FRMD6, CCDC88C, CCDC88C-DT, ENSG00000258446, ENSG00000251161,
ATOSA, ENSG00000287500, MAP2K1, MYO9A, SENP8, PKM, ANKRD34C-AS1, MIR9-3HG, RHBDF1, LOC101929566, LINC01569, HAPSTR1, SMG1P3, ENSG00000291073, PDZD9, KIF22, AC009133.4, MAZ, ENSG00000288983, BCAR1, MLYCD, ENSG00000260498, URAHP, TNFAIP1, IFT20,
AKAP1, AKAP1-DT, TRIM37, LOC124904039, PPM1D, LINC02875, LRRC37A3, RGS9, PRPSAP1, MIB1, SETBP1-DT, MIDN, KEAP1, MAN2B1, WDR83, HSH2D, KLHL26, ZNF181, AC020910.5, TMEM91, PPP1R13L, TBC1D17, AKT1S1, PPP1R12C, AC010327.8,
KCNS3, NCOA1, ALMS1, ENSG00000285068, AUP1, HTRA2, DOK1, HK2, LIMS1, GCC2-AS1, RALB, WDSUB1, TTC21B, PMS1, ORMDL1, LINC01730, SNRPB2, AL034428.1, SNX5, MGME1, CST9, BCL2L1, ZNF335, ZNFX1, ZFAS1,
SNORD12C, ENSG00000277830, ENSG00000274760, ENSG00000130703, PRPF6, NDUFV3, LIMK2, DDX17, ATXN10, PIM3, TADA3, ARPC4, ARPC4-TTLL3, NME6, ENSG00000289043, DALRD3, NDUFAF3, DAG1, APEH, KPNA1, LOC107984000, MCM2, ATP1B3, ST6GAL1, ENSG00000289385,
DYNLT2B, TM4SF19-AS1, ENSG00000272741, ADD1, GPR78, ABRAXAS1, CASP6, MFSD8, ABHD18, ENSG00000151611, MRPL36, NDUFS6, FBXO4, DEPDC1B, ENSG00000287434, STARD4, STARD4-AS1, ANKHD1-DT, ANKHD1, ANXA6, AC008641.1, G3BP1, LOC100652758, CPLX2, MXD3,
HNRNPH1, CANX, TRIM52, ENSG00000248275, ENSG00000124593, FRS3, PRICKLE4, ZNF318, POLR1C, TMEM14A, SESN1, CEP57L1, EPB41L2, SCAF8, AIMP2, PMS2, MATCAP2, RBM28, RNU7-27P, STRIP2, LOC105375501, ENSG00000290319, LUC7L2, AC083880.1, PDIA4,
RRM2B, ENSG00000246263, ZHX1, TRIB1, PLEC, ACO1, SHB, FRG1HP, LOC124900275, ENTPD8, EHMT1, ARRDC1-AS1, STK26, HES4, ISG15, AL645608.1, GNB1, PLEKHG5, PARK7, NPPB, PTP4A2, LOC128031832, S100PBP, YARS1, CITED4,
SCMH1, AC093151.8, SCMH1-DT, CDC20, CDC20-DT, PLK3, AKR1A1, MKNK1, CTH, CDC7, BTBD8, PHTF1, ATP1A1, TRIM45, ENSG00000289457, CGN, S100A16, TADA1, BLZF1, NME7, RASAL2, RASAL2-AS1, SWT1, TRMT1L, HMCN1,
LAD1, AC119427.1, SYT2, NUCKS1, CD55, SERTAD4, KCTD3, SRP9, SNAP47, JMJD4, LOC105373289, MAP3K21, PITRM1, DHTKD1, NSUN6, MLLT10, MAP3K8, ENSG00000289874, ITGB1, ITGB1-DT, PARD3, HNRNPF, LRRC20, AL583852.1, GLUD1,
SHLD2, PIK3AP1, R3HCC1L, PYROXD2, SLC25A28, ENSG00000260475, LDB1, HSPA12A, TUBGCP2, C11orf58, SERGEF, ARL14EP, ARL14EP-DT, CSTF3, CSTF3-DT, ROM1, EML3, WDR74, OTUB1, RPS6KA4, LINC02724, SPDYC, ENSG00000290026, MAP3K11, SF3B2,
ARAP1, P2RY6, PLEKHB1, PAAF1, COA4, EED, ENSG00000288809, KMT2A, RPS25, TRAPPC4, ENSG00000283704, AC004803.1, NECAP1, ENSG00000279865, LOC105369728, ENSG00000291107, EPS8, ITPR2, PKP2, GXYLT1, NCKAP5L, BCDIN3D-AS1, SLC11A2, GALNT6, SLC4A8-AS1,
SP1, BLOC1S1, ENSG00000258311, PYM1, CDK2, PMEL, AC025162.1, PA2G4, SPRYD4, SHMT2, AC137834.2, TMTC3, CEP290, SOCS2, CHPT1, USP30, SH2B3, DDX54, RITA1, MIR4472-2, GCN1, SRSF9, RNF34, ZNF891, ZNF10,
ENSG00000256825, MICU2, MTIF3, ENSG00000289827, CCDC169, CCDC169-SOHLH2, PROSER1, NHLRC3, TPT1, ENSG00000170919, CARS2, ANKRD10, AL442128.2, NRL, DCAF11, HECTD1, FUT8, ENSG00000276116, CALM1, CRIP2, KATNBL1, TSLIG3B, MAPKBP1, MINDY2, BBS4,
HIGD2B, ENSG00000246877, LOC101929408, TLNRD1, ENSG00000277782, BTBD1, MIR4515, ZSCAN2, DET1, ENSG00000173867, GDPGP1, CIB1, ENSG00000284626, ENSG00000272888, ENSG00000288872, METRN, GFER, PKMYT1, AC004233.3, SEC14L5, ARL6IP1, ENSG00000260342, ZKSCAN2, ZKSCAN2-DT, ENSG00000205534,
ZNF48, FBRS, VKORC1, ENSG00000255439, DNAJA2, DNAJA2-DT, MIR3935, RIPOR1, TMEM170A, ENSG00000261717, WWOX, NECAB2, ZDHHC7, GSE1, ZC3H18, ENSG00000289151, SPATA2L, DBNDD1, MED31, C17orf100, EIF4A1, ENSG00000264772, CFAP52, AC068418.1, CD300LG,
ATXN7L3, NMT1, DCAKD, ENSG00000233483, ENSG00000267278, SPOP, SRSF1, ENSG00000266086, ENSG00000279069, MTMR4, MAP3K3, AXIN2, CEP112, MRPL38, SEPTIN9, MAFG, MILIP, NARF, NARF-AS2, AC011731.1, OSBPL1A, ELP2, SLC39A6, ENSG00000288917, SERPINB8,
LOC105372165, ARID3A, CD320, MAST1, RTBDN, C19orf53, AC008686.1, MISP3, ADGRE5, DNAJB1, TECR, TPM4, MAST3, ENSG00000288837, ANKRD27, RGS9BP, KCTD15, ZNF302, SCGB2B2, ENSG00000279329, LSR, SIPA1L3, WDR87, CATSPERG, ENSG00000268510,
RPS16, TIMM50, SERTAD3-AS1, EXOSC5, BCKDHA, ZNF155, ERCC1, EML2-AS1, DACT3, DACT3-AS1, SLC1A5, LMTK3, LHB, RRAS, ENSG00000268889, ZNF701, ZNF331, MYADM, ENSG00000268230, ZNF497, ENSG00000269054, ENSG00000252211, SLC66A3, GALM, FBXO11,
LOC100506235, AHSA2P, ENSG00000226756, RTKN, EIF2AK3, RPIA, SEMA4C, ANKRD36, ACTR1B, TMEM37, CERS6, DCAF17, METTL8, SP3, ANKAR, HIBCH, SATB2, CFLAR, CYP20A1, ENSG00000289294, PARD3B, CCNYL1, FZD5, ATIC, RNF25,
STK36, ACSL3, MRPL44, UBE2F, UBE2F-SCLY, HDAC4, NDUFA10, AL034548.1, AP5S1, PLCB4, ZNF337, ENSG00000226465, HM13, GDF5, CEP250, SCAND1, TGIF2, DLGAP4-AS1, SLC12A5, SLC9A8, NFATC2, ZFP64, GNAS, COL9A3, PPDPF,
TPD52L2, ENSG00000268858, ENSG00000290226, VPS26C, AP001412.1, PDXK, AATBC, PFKL, POFUT2, ENSG00000223768, TMEM191A, AC000035.1, PISD, DEPDC5, MB, ACO2, TTLL1, ARL8B, MTMR14, NKIRAS1, AZI2, ZCWPW2, ENSG00000283563, SLC25A38, AC104850.2,
SS18L2, SETD2, ENSG00000227398, MAP4, PTPRG-AS1, CPOX, LNP1, ARHGAP31-AS1, ABTB1, GATA2, ENSG00000244300, ENSG00000206417, AMOTL2, TSC22D2, PDCD10, SERPINI1, ZNF639, MCCC1, POLR2H, LPP, TNK2, TFRC, RNF168, MSX1, RFC1,
TEC, CCNG2, BMP2K, PPM1K, PPM1K-DT, PYURF, PIGY, PIGY-DT, HERC3, NR3C2, FHDC1, ENSG00000287642, CYP4V2, FLJ38576, ENSG00000248925, PDCD6, PDCD6-AHRR, NADK2, SLC38A9, ENSG00000288936, ZSWIM6, MAST4, NSA2, GFM2, CAST,
AC009126.1, RGMB, MCC, ENSG00000248752, SLC12A2, SLC12A2-DT, IRF1, CCNI2, SAR1B, SEC24A, PCBD2, ENSG00000279799, HSPA9, ENSG00000280987, SNHG4, SLC26A2, HMGXB3, TIGD6, RBM22, LARP1, STK10, TSPAN17, FGFR4, ZFP62, AL031123.5,
RREB1, AL139095.5, TMEM14B, TMEM14B-DT, ENSG00000272162, HMGN4, ABT1, ZNF76, ARMC12, ENSG00000232909, CLPSL2, MDGA1, UBR2, YIPF3, MCM3, PHF3, DCBLD1, PKIB, SMPDL3A, SGK1, HEBP2, ENSG00000215878, LATS1, LOC645967, SOD2,
LOC105375118, SNX8, IQCE, C1GALT1, ANKMY2, BZW2, NUP42, HIBADH, EEPD1, C7orf25, NIPSNAP2, TBL2, ENSG00000289059, TMBIM7P, GATAD1, ARPC1B, TRIM56, FIS1, IFRD1, SND1, ENSG00000240790, FAM131B-AS2, TCAF1, TPK1, ZNF775,
DYNC2I1, MTUS1, TNFRSF10B, PBK, LOC100130612, GSR, POFUT3, BAG4, LSM1, SGK3, PEX2, ENSG00000288756, CA2, ENSG00000253549, GEM, YWHAZ, ZNF696, ENSG00000272172, MAFA, KANK1, LOC124902108, MYORG, RPP25L, RUSC2, RFK,
PRUNE2, MIRLET7A1HG, ZNF169, LINC02603, PHF19, STOM, LOC102723324, HSPA5, HSPA5-DT, GAPVD1, ZNF79, ST6GALNAC4, SETX, MRPS2, PIERCE1, TMEM250, PHPT1, ENSG00000288873, JPX, ENSG00000274430, ENSG00000276784, ENSG00000223546, TMEM164, ENSG00000101883, NKAPP1,
C1orf159, TMEM52, FAAP20, KCNAB2, ACOT7, EPHA2, ZNF436, ZNF436-AS1, PNRC2, ENSG00000232298, STPG1, NIPAL3, RSRP1, AL031432.3, AUNIP, AL033528.2, CRYBG2, GPN2, FAM76A, AL020997.5, PHACTR4, SRSF4, LCK, SYNC, C1orf216,
NASP, ENSG00000289407, LRRC41, CPT2, MYSM1, NFIA, ZZZ3, FUBP1, SAMD13, SH3GLB1, CLCA4-AS1, KYAT3, RBMXL1, NRAS, SEMA6C, ENSG00000289288, ADAR, SHC1, CKS1B, FLAD1, UBQLN4, LMNA, ENSG00000289593, MGST3, MPC2,
DCAF6, TIPRL, SLC19A2, Z99572.1, RC3H1, RC3H1-DT, TOR3A, GS1-204I12.4, C1orf53, ADIPOR1, PYCR2, ENSG00000255835, CDC42BPA, TRIM11, AL139288.1, MTR, OPN3, CHML, AL133390.1, ZBTB18, ENSG00000289239, AL390294.1, ARHGAP21, CCDC7, ENSG00000286409,
ZNF25, ZNF25-DT, ZNF487, ZNF488, ENSG00000226200, TFAM, ANXA11, PRXL2A, ACTA2-AS1, PAWRP1, MMS19, UBTD1, DNMBP, ARMH3, ADRA2A, PRLHR, SFXN4, RGS10, INPP5F, TACC2, PLEKHA1, OAT, AL451069.2, SIGIRR, TSPAN4,
ENSG00000287935, ART5, NUP98, PGAP2, RRM1, ZNF143, ZNF143-AS1, RNF141, IRAG1-AS1, TEAD1, FAR1, NUCB2, ABTB2, TTC17, AC087276.2, ACCS, EXT2, CD82, AC116021.1, MDK, DDB2, CELF1, TKFC, DDB1, FADS2,
FADS3, TTC9C, SLC3A2, CHRM1-AS1, NAA40, FKBP2, LOC114841035, PPP2R5B, LTBP3, AP5B1, PACS1, AP006287.2, PITPNM1, NUDT8, CPT1A, CAPN5, AQP11, RDX, DLAT, DPAGT1, C2CD2L, TBCEL, GRAMD1B, CHEK1, ENSG00000288907,
ST3GAL4, APLP2, ACAD8, THYN1, NINJ2, ERC1, FKBP4, TEAD4, LTBR, PLEKHA5, BCAT1, ENSG00000255921, FGD4, ALG10, SLC38A4-AS1, ZNF641, AC090115.1, NR4A1, KRT8, RARG, MAP3K12, HOXC13, NFE2, CD63, ESYT1,
AC034102.6, USP15, MIR6125, RASSF3, MDM2, KCNMB4, NAP1L1, ZDHHC17, SOCS2-AS1, GLT8D2, HCFC2, ALDH1L2, WASHC4, C12orf75, UNG, ATXN2, ATXN2-AS, DYNLL1, ORAI1, CLIP1, RILPL2, CCDC92, ENSG00000279283, ZNF140, ZDHHC20,
ENSG00000186184, PAN3, PDS5B, DCLK1, SUCLA2, SUCLA2-AS1, SPRYD7, WDFY2, SUGT1, SUGT1-DT, IPO5, PCCA, ENSG00000274605, RAB20, ING1, CDC16, NDRG2, ARHGEF40, ACIN1, HOMEZ, RNF31, PSME2, ENSG00000259529, CBLN3, RPL36AL,
MGAT2, PYGL, GNPNAT1, GNPNAT1-DT, BMP4, GMFB, GCH1, JKAMP, L3HYPDH, SPTB, PALS1, DCAF5, RIOX1, ACOT2, DNAL1, ACYP1, AF111167.1, DGLUCY, PPP4R3A, GOLGA5, CCNK, SETD3, CINP, TECPR2, KIF26A,
ZBTB42, CEP170B, ENSG00000259409, INAFM2, TPM1, PARP16, MPI, MORF4L1, ST20-MTHFS, ENSG00000288604, AC133637.2, ZNF774, ECI1, TBC1D24, KREMEN2, LINC00921, ENSG00000290183, UBN1, SMG1, ENSG00000260352, AC005632.6, USP31, CLN3, SGF29, AC020765.2,
TUFM, SH2B1, ALDOA, SMG1P5, ZNF689, ENSG00000289491, PRR14, MIR762HG, MIR4519, PYCARD-AS1, SHCBP1, MT2A, ENSG00000260148, ARL2BP, KIFC3, CBFB, AC027682.6, EDC4, ZFHX3, RFWD3, TMPOP2, AC099508.1, CDYL2, ATP2C2, MAP1LC3B,
CYBA, APRT, ANKRD11, CHMP1A, SPATA33, CDK10, LINC02166, FANCA, SPIRE2, TCF25, MED11, PLD2, RABEP1, KIAA0753, LOC122526780, KCTD11, SOX15, ENSG00000279152, SLC25A35, SMCR8, TOP3A, SPECC1, WSB1, MIR4522, RAD51D,
GRB7, TOP2A, CNP, NAGLU, ENSG00000266929, PLEKHH3, DHX8, XYLT2, EPN3, MBTD1, NOG, CUEDC1, ENSG00000289147, SEPTIN4-AS1, PPM1E, YPEL2, RNFT1, RNFT1-DT, MARCHF10, MARCHF10-DT, VCF1, MTNAP1, LINC00469, GPRC5C, TRIM65,
AC087289.2, RNF213, ENSG00000185168, ZNF750, LPIN2, TGIF1, ENSG00000177337, GATA6-AS1, GATA6, NPC1, AC012588.1, DSC2, ENSG00000265888, DSG2, PHLPP1, BSG, MED16, RNU6-9, REXO1, MYDGF, MCOLN1, PNPLA6, PDE4A, ZNF653, ENSG00000267477,
NACC1, MIR1199, ADGRL1-AS1, MIR639, AKAP8L, SMIM7, ENSG00000268790, GATAD2A, FXYD3, U2AF1L4, ENSG00000188223, PSENEN, ENSG00000267120, ZNF585B, GGN, SPRED3, AC011455.1, SIRT2, NFKBIB, PLEKHG2, EID2, ENSG00000213904, ZNF428, GEMIN7, FOSB,
RTN2, FBXO46, NPAS1, SAE1, MIR3190, MIR3191, BCAT2, TEAD2, DKKL1, PRR12, ENSG00000268518, ENSG00000269403, ENSG00000228323, TNNT1, COX6B2, AC144450.1, ENSG00000289136, RSAD2, CMPK2, ENSG00000236008, ID2, KIDINS220, RRM2, MYCN, MYCNOS,
ATAD2B, UBXN2A, DNMT3A, RAB10, CGREF1, KRTCAP3, MEMO1, BIRC6, SIX2, CALM2, ENSG00000273269, EPCAM, KCNK12, FOXN2, LOC105374593, LOC105369167, ZNF638, SFXN5, LOXL3, SEMA4F, LOC124900516, FHL2, RANBP2, TMEM87B, AC093675.1,
SLC20A1, ENSG00000237753, NIFK, MAP3K2, MAP3K2-DT, AC068282.2, LYPD1, RIF1, PDK1, ENSG00000225205, CDCA7, GPR155, ENSG00000226853, AC010894.3, NFE2L2, PGAP1, TMEM237, AC007279.2, PNKD, CTDSP1, MIR3131, DNAJB2, INHA, OBSL1, SERPINE2,
TRIP12, FBXO36, LRRFIP1, HDAC4-AS1, AC093585.1, PPP1R7, PASK, STK25, ENSG00000289555, TRIB3, RBCK1, MIR6869, FKBP1A, ENSG00000274322, CDC25B, PRNP, RASSF2, BTBD3, RALGAPA2, LINC00237, DNMT3B, CBFA2T2, EPB41L1, DSN1, DHX35,
ENSG00000261431, AL023803.3, PLCG1, PLCG1-AS1, CTSA, NEURL2, STAU1, PEDS1, PEDS1-UBE2V1, RIPOR3, RIPOR3-AS1, BCAS4, PMEPA1, NKILA, DIDO1, NKAIN4, PTK6, STMN3, C21orf91, ITSN1, CBR3-AS1, MORC3, AP000692.2, ENSG00000205622, PSMG1,
AF129408.1, SUMO3, COL18A1, PCBP3, C21orf58, MICAL3, P2RX6, ENSG00000284130, ENSG00000284630, PPM1F, CABIN1, GAS2L1, THOC5, MPST, TST, SREBF2, LOC101927344, LOC124905134, PPP6R2, CHKB, CHKB-DT, PPARG, CHCHD4, TMEM43, OXSR1,
EXOG, TRAK1, TCAIM, AC104187.1, LARS2, PTPN23, PTPN23-DT, SHISA5, LAMB2, CCDC71, HYAL3, NAA80, ABHD14B, ACY1, WNT5A, IL17RD, ABHD6, CEP15, ADAMTS9-AS2, FOXP1, PHLDB2, LRRC58, BTNL12P, ITGB5, ACAD9-DT,
ACAD9, NUDT16-DT, SLC25A36, ZBTB38, PLOD2, PLCH1, CCNL1, IQCJ-SCHIP1, LINC01322, GOLIM4, AC069243.1, TBL1XR1, USP13, ABCC5, THPO, EIF4A2, AC112907.3, LINC02026, ENSG00000289747, PAK2, FGFRL1, ZBED11, ENSG00000288606, ANAPC4, ENSG00000231160,
AC095057.2, NIPAL1, CNGA1, DCUN1D4, REST, UBA6, UBA6-DT, UTP3, ANKRD17, FAM47E, FAM47E-STBD1, FRAS1, BMP2K-DT, PRDM8, HNRNPD, ENSG00000272677, COQ2, AFF1, PITX2, USP53, ENSG00000178636, ELF2, ENSG00000288785, TBC1D9, ENSG00000273472,
TRIM2, SH3RF1, AADAT, DCTD, ING2, ING2-DT, ENSG00000188002, SDHAP3, ICE1, ICE1-DT, PTGER4, ENSG00000289540, NNT, ENSG00000248092, SETD9, DIMT1, ENSG00000248846, SCAMP1, SCAMP1-AS1, MSH3, DHFR, AC123595.1, AC123595.2, MIR2277, ENSG00000287180,
TRIM36, TNFAIP8, ALDH7A1, MARCHF3, ENSG00000197536, ENSG00000283782, RAD50, VDAC1, AC008608.2, CDC25C, ERGIC1, UIMC1, NSD1, MAML1, RNF130, GMDS, GMDS-DT, SIRT5, RANBP9, ENSG00000234261, MYLIP, GMPR, KIAA0319, RPS10, RPS10-NUDT3,
TAF11, SRPK1, FOXP4-AS1, TBCC, SLC29A1, AARS2, C6orf141, ENSG00000290002, TENT5A, NDUFAF4, MICAL1, FIG4, AK9, AMD1, NT5DC1, LOC124901385, DSE, HEY2, BCLAF1, LOC124901408, SASH1, UST, ESR1, SYNJ2, RNASET2,
ENSG00000249141, PDCD2, ADAP1, TTYH3, AC004160.1, ARL4A, CDCA7L, AC005013.1, PRR15, TRGV9, URGCP, URGCP-MRPS24, SNHG15, UPP1, GUSB, ENSG00000291153, PMS2P4, ABHD11, TMEM120A, SRRM3, CYP51A1, CYP51A1-AS1, ENSG00000232445, FAM3C, MEST,
LINC-PINT, RAB19, SLC4A2, RNF32, RNF32-DT, ESYT2, MSRA, ENSG00000260093, AC034111.2, SLC7A2, MTUS1-DT, PSD3, SH2D4A, NUDT18, TNFRSF10B-AS1, CHMP7, PLPBP, DDHD2, AC084024.4, PLEKHA2, THAP1, ENSG00000286837, HGSNAT, CSPP1, COPS5,
EYA1, TPD52, OSGIN2, NBN, TRIQK, ZNF706, AC016405.2, FBXO32, ENSG00000253438, LRATD2, CASC11, DENND3-AS1, ADCK5, JAK2, DENND4C, RIGI, AL512604.3, EBLN3P, ENSG00000255872, CTSL, NINJ1, ERP44, INVS, WDR31, LHX2,
RABEPK, ENSG00000229582, LRSAM1, RPL12, PTGES2, CIZ1, ZDHHC12, ENSG00000223478, PTPA, AL353803.4, FIBCD1, PRRC2B, GTF3C4, DDX31, NALT1, CLCN4, PCYT1B, PRICKLE3, AMOT, ELF4, HPRT1, HMGB3, DNASE1L1, LOC100288175, AURKAIP1,
CCNL2, MRPL20-AS1, NADK, PRDM16-DT, ENSG00000227589, NPHP4, RPL22, RNF207, ENSG00000226944, ICMT, ICMT-DT, ESPN, AL034417.4, GPR157, PGD, MTHFR, PADI2, HP1BP3, HNRNPR, GALE, FUCA1, GRHL3, MACO1, MTFR1L, AL020996.1,
PAFAH2, RPS6KA1, KDF1, TMEM222, XKR8, AL512288.1, TMEM200B, ZBTB8A, FNDC5, RNF19B, AGO4, AGO3, AIRIM, SF3A3, FHL3, MACF1, ZFP69B, ZFP69B-DT, HIVEP3, ENSG00000287587, IPO13, ENSG00000288573, SLC6A9, LOC107984948, RNU5E-6P,
UQCRH, ENSG00000233203, PATJ, ENSG00000271200, AK4, DNAJC6, ENSG00000290094, ENSG00000289881, MCOLN2, SYDE2, DDAH1, ZNF326, ENSG00000228175, LINC02609, SNX7, NTNG1, CEPT1, DRAM2, LOC101928718, DDX20, LRIG2, LRIG2-DT, RSBN1, AL137856.1, NBPF20,
ENSG00000244619, BOLA1, RPRD2, THEM4, IL6R, UBE2Q1, LAMTOR2, AL831711.1, FMO4, MRPS14, Y_RNA, TDRD5, LHX4, RGS2, GLRX2, UBE2T, KLHL12, ADORA1, ENSG00000234775, PIK3C2B, NUAK2, LEMD1, YOD1, CD46, RCOR3,
LINC02608, PPP2R5A, CNIH3, CNIH3-AS2, ENAH, ENSG00000289602, SDE2, ENSG00000289341, PSEN2, ENSG00000288674, GJC2, ENSG00000288862, GNPAT, FSAF1, TSNAX, TSNAX-DT, TSNAX-DISC1, ENSG00000287856, DISC1, KCNK1, ENSG00000289377, RBM34, ENSG00000289114, ENSG00000289055, SCCPDH,
ENSG00000227671, PFKFB3, SFMBT2, ENSG00000278982, PHYH, APBB1IP, ACBD5, JCAD, LOC124906892, DEPP1, MAPK8, SGMS1, IPMK, AC022387.2, TYSND1, PPA1, P4HA1, ANXA7, KAT6B, SAMD8, COMTD1, ZMIZ1-AS1, TNKS2, TNKS2-DT, ENTPD1-AS1,
LOC112268065, ZDHHC16, EXOSC1, SFXN3, PDZD7, KAZALD1, ENSG00000166272, PCGF6, SMC3, ABLIM1, MIR3663HG, MIR3663, RAB11FIP2, CASC2, PRDX3, IKZF5, ACADSB, C10orf143, PPP2R2D, AL592071.1, MTG1, DEAF1, CEND1, TSSC4, OSBPL5,
ENSG00000290651, WEE1, SWAP70, AC011092.3, MYOD1, TSG101, ENSG00000289499, BDNF, SLC1A2, SLC1A2-AS2, ALX4, CKAP5, LRP4-AS1, AP000640.1, STX3, VWCE, TMEM258, FEN1, MIR611, ATL3, ESRRA, NRXN2, CDCA5, ZFPL1, FAUP4,
ENSG00000289883, RNASEH2C, CFL1, NPAS4, KDM2A, GAL, DHCR7, DHCR7-DT, NUMA1, LRRC51, LRTOMT, MIR326, THAP12, GVQW3, CCDC90B, ENSG00000255234, FUT4, BIRC3, ZC3H12C, ENSG00000255239, BCL9L, MIR4492, HYOU1, USP2-AS1, TMEM218,
ENSG00000289631, FOXRED1, SRPRA, LINC02743, B4GALNT3, WNK1, RAD52, TSPAN9, SCNN1A, ENSG00000255966, GAPDH, ACRBP, ATN1, PTPN6, SLC2A3, SMIM10L1, AC134349.1, KRAS, BMAL2, MRPS35, ENSG00000256377, KIF21A, PRICKLE1, CCNT1, CACNB3,
AAAS, TARBP2, AC023509.3, ATF7, ATF7-NPFF, CD63-AS1, PTGES3, TSFM, MSRB3, SAXO6, CPSF6, FRS2, ACSS3, SLC6A15, ENSG00000257512, CEP83, CEP83-DT, GAS2L3, RIC8B, ENSG00000257545, WSCD2, CORO1C, KCTD10, UBE3B, PPP1CC,
CUX2, PTPN11, CAMKK2, AC084018.1, LINC02985, ABCB9, AC068790.6, SCARB1, SLC15A4, IFT88, LOC105370103, EEF1AKMT1, LATS2, LSP1P1, ENSG00000276958, LNX2, ENSG00000261485, BRCA2, ZAR1L, SPART-AS1, SPART, FREM2, FNDC3A, DIAPH3, AL355338.1,
AL139384.2, MCF2L, PROZ, PCID2, CUL4A, C14orf93, THTPA, GMPR2, NEDD8, NEDD8-MDP1, HEATR5A, HEATR5A-DT, DNAAF2, ATL1, FERMT2, AL352979.4, MAPK1IP1L, KTN1, KTN1-AS1, ACTR10, PLEKHG3, ENSG00000288779, RAB15, MAX, ZFP36L1,
ACTN1, AL391262.1, ZC2HC1C, ENSG00000259687, POMT2, GSTZ1, STON2, TTC8, TDP1, ENSG00000275198, PAPOLA, ENSG00000260806, CCDC85C, AL160313.1, RN7SKP92, BEGAIN, MARK3, BAG5, COA8, ENSG00000256500, ENSG00000258748, ENSG00000289840, SIVA1, AKT1, ENSG00000279495,
TEX22, UBE3A, GABRB3, LPCAT4, MEIS2, ENSG00000288808, LINC01852, BAHD1, CHST14, CCDC32, MAPDA, LCMT2, AC051619.6, SLC30A4, ADAM10, ENSG00000286897, RPS27L, RAB8B, SNX22, DENND4A, ENSG00000259347, FEM1B, ENSG00000260657, CD276, LOXL1-AS1,
NEIL1, ENSG00000275645, SIN3A, TSPAN3, IREB2, ALPK3, ENSG00000286505, SEMA4B, NGRN, ENSG00000275674, HDDC3, RGMA, MEF2A, MCRIP2, JMJD8, UNKL-AS1, MAPK8IP3, NUBP2, SPSB3, MSRB1, SRRM2-AS1, SRRM2, TIGD7, ZNF75A, ADCY9,
LOC105371062, CDIP1, ROGDI, GLYR1, GRIN2A, SOCS1, LITAF, VPS35L, LYRM1, ABCA15P, METTL9, CDR2, CDR2-DT, ENSG00000279583, PAGR1, ENSG00000281348, LOC112694756, ZNF771, ENSG00000280211, ZNF629, FBXL19, FBXL19-AS1, ORAI3, STX4, ZNF668,
PYCARD, MMP2, LPCAT2, AMFR, CPNE2, USB1, HSF4, ENSG00000280163, CTCF, LOC100505942, SLC12A4, UTP4, CHTF8, DERPC, MARVELD3, AC009097.2, PHLPP2, AC009097.4, CLMB, AC136285.3, C16orf95, C16orf95-DT, AC126696.1, ZFPM1, CBFA2T3,
ACSF3, ANKRD11-AS2, NCBP3, ATP2A3, ENSG00000263312, KIF1C, C1QBP, TXNDC17, DLG4, PHF23, SHBG, NAA38, PER1, VAMP2, BORCS6, USP43, AC118755.2, SCO1, ADPRM, MIEF2, SHMT1, KSR1, PYY2, TRAF4, FAM222B,
TAOK1, AC068025.1, MIR4523, KRT15, JUP, UBTF, HEXIM1, AC142472.1, FMNL1, ENSG00000267121, LRRC46, MRPL10, IGF2BP1, AC091133.3, DLX4, UTP18, DYNLL2, DYNLL2-DT, AC005746.2, TLK2, CYB561, TACO1, LIMD2, SMARCD2, HELZ,
ARSG, RAB37, SUMO2, ACOX1, TEN1, TEN1-CDK3, LOC400622, TMC6, BAIAP2, HGS, ARL16, SLC16A3, MIR4525, RALBP1, PPP4R1, SPIRE1, PSMG2, SEH1L, ABHD3, RNF138, ZNF24, CTIF, ATP8B1, NFATC1, TXNL4A,
TPGS1, ENSG00000267751, PTBP1, PIAS4, SIRT6, ANKRD24, SEMA6B, NRTN, TRAPPC5, ZNF414, ZNF426, ZNF426-DT, OLFM2, ICAM1, SLC44A2, RGL3, ZNF799, ENSG00000268744, IL27RA, AC022098.2, ASF1B, ADGRE3, ZNF333, WIZ, MRPL34,
ZNF43, DPY19L3, DPY19L3-DT, RHPN2, ENSG00000277013, ENSG00000289539, SCN1B, ZNF529, ZNF529-AS1, ZNF790, ZNF607, ENSG00000267552, SPINT2, C19orf33, MAP4K1-AS1, HNRNPL, SARS2, MRPS12, PSMC4, SHKBP1, RAB4B, ENSG00000171570, DEDD2, ZNF526, ERF,
LYPD3, ETHE1, KLC3, OPA3, ENSG00000267395, MYPOP, IGFL4, HIF3A, BAX, IL4I1, NUP62, ZNF766, KMT5C, ZNF787, UBE2M, ENSG00000267858, MZF1, RPL23AP79, IAH1, KLF11, PDIA6, FLJ33534, CIMIP5, LINC01376, MIR4757,
LDAH, ITSN2, HADHA, HADHB, AGBL5-AS1, SLC5A6, ATRAID, SOS1, MTA3, MSH6, STON1, PRORSD1P, B3GNT2, ENSG00000288986, ACTR2, GFPT1, NFU1, TIMCC, AC022201.2, TGFA, FBXO41, TET3, WDR54, ENSG00000159239, C2orf81,
GCFC2, AC005034.6, SUCLG1, ENSG00000289076, RNF103, MRPS5, ANKRD39, UXS1, SEPTIN10, SOWAHC, MGAT5, MCM6, NMI, ARL6IP6, FIGN, METAP1D, HNRNPA3, AC079305.3, MIR4444-1, PLEKHA3, CERKL, ZC3H15, NEMP2, NEMP2-DT, COQ10B,
HSPE1, HSPD1, HSPE1-MOB4, FAM117B, ICA1L, NDUFS1, EEF1B2, METTL21A, BARD1, SNHG31, MREG, CNPPD1, ENSG00000290093, ABCB6, DNPEP, EPHA4, AC079834.2, EIF4E2, TIGD1, MIR5001, ENSG00000237126, AC013726.1, ASB1, AC016999.1, ANKMY1,
AC124862.1, TMEM74B, MRPS26, DNAAF9, ATRN, SNAP25, SNAP25-AS1, DSTN, KAT14, RIN2, AL121761.1, HCK, MAPRE1, AHCY, SAMHD1, L3MBTL1, PIGT, SLC2A10, PARD6B, SYCP2, FAM217B, LOC105372703, LSM14B, MTG2, ENSG00000289537,
SLCO4A1, GID8, MIR124-3, YTHDF1, FNDC11, USP25, TIAM1, CLIC6, CBR3, DYRK1A, AP001437.1, AP001437.2, SH3BGR, CFAP410, AP001062.2, ENSG00000289144, ENSG00000273796, ENSG00000288885, LSS, MCM3AP-AS1, TBX1, LRRC74B, ENSG00000206145, ENSG00000290799, SDF2L1,
SPECC1L, SPECC1L-ADORA2A, ZNRF3, ZNRF3-AS1, SFI1, Z82244.2, RBFOX2, FOXRED2, SH3BP1, ENSG00000285304, LINC01315, CYB5R3, IL17REL, ITPR1, ITPR1-DT, RAD18, VHL, TIMP4, XPC, LSM3, KAT2B, ENSG00000223791, SLC4A7, CRTAP, GOLGA4,
GOLGA4-AS1, WDR48, SCN11A, VIPR1, TMEM42, MIR564, LRRC2, DHX30, NCKIPSD, P4HTM, LOC124909376, GPX1, BSN, BSN-DT, MON1A, GNAI2, LINC03143, RASSF1, RASSF1-AS1, LOC101928965, HEMK1, ABHD14A-ACY1, ABHD14A, POC1A, MAGI1,
EIF4E3, CGGBP1, TMEM45A, BBX, USF3, ZDHHC23, AC128687.2, RAB7A, HMCES, AC137695.3, MBD4, IFT122, ANAPC13, CEP63, ENSG00000288700, PPP2R3A, NME9, EEF1A1P25, PXYLP1, SERP1, EIF2A, MED12L, TRIM59, TRIM59-IFT80, B3GALNT1,
GPR160, PRKCI, FNDC3B, AC104640.1, AP2M1, ABCF3, CHRD, IGF2BP2, ETV5, LETM1, MXD4, JAKMIP1, C4orf50, JAKMIP1-DT, AFAP1, SMIM14, SMIM14-DT, N4BP2, ENSG00000205794, APBB2, KIT, GRSF1, ANKRD17-DT, PARM1, CDKL2,
SCARB2, STBD1, ENSG00000289515, CNOT6L, ANTXR2, C4orf36, HERC5, METAP1, DDIT4L-AS1, DDIT4L, UBE2D3, CISD2, COL25A1, COL25A1-DT, ZGRF1, LARP7, SCOC, IL15, ARHGAP10, FBXW7, MIR4453HG, MIR4453, PDGFC, ENSG00000250622, NEIL3,
CASP3, PRIMPOL, ENSG00000225138, ZDHHC11, MED10, ENSG00000287031, ANKRD33B, MARCHF11, SLC1A3, EGFLAM, LIFR, LIFR-AS1, DAB2, ENSG00000289699, PRKAA1, ENSG00000288911, CCNO, CCNO-DT, PDE4D, LINC03122, KIF2A, ENSG00000288643, ENSG00000251675, LNPEP, SNX24,
CEP120, PHAX, AC011416.3, SLC22A4, UBE2B, LINC01843, CAMLG, SLC25A48, ENSG00000250159, PKD2L2, CTNNA1, CTNNA1-AS1, SPATA24, DNAJC18, UBE2D2, PSD2-AS1, WDR55, PCDHAC1, TAF7, ENSG00000288095, LINC01844, CYFIP2, ADAM19, RANBP17, FGF18,
DRD1, GRK6, PHYKPL, MAPK9-DT, MIR4638, TRIM41, ENSG00000233937, DUSP22, ENSG00000287265, TUBB2B, ECI2, ECI2-DT, AL136309.4, PPP1R3G, FARS2, LYRM4, DSP-AS1, ENSG00000285639, E2F3, LOC105374971, LINC02980, ZKSCAN8, ENSG00000176933, PSMB9, TAP1,
C6orf89, TFEB, KLHDC3, MEA1, LRRC73, GTPBP2, MAD2L1BP, TMEM63B, MRPL14, SLC35B2, EFHC1, PAQR8, TRAM2, TRAM2-AS1, DST, ENSG00000231441, PRIM2, CGAS, BCKDHB, SNX14, SYNCRIP, ENSG00000271793, ASCC3, ENSG00000260000, MTRES1,
CD164, AL359711.2, WASF1, CDC40, SLC16A10, HS3ST5, CALHM6, FAM162B, MCM9, AL137009.1, LINC01013, CCN2, HBS1L, LOC124901405, AHI1, AHI1-DT, MAP3K5, ABRACL, UTRN, EPM2A, AL023806.1, ENSG00000216621, PLEKHG1, AKAP12, AL117344.2,
SNX9, TMEM181, WTAP, ACAT2, SOD2-OT1, RPS6KA2, SUN1, ICA1, ENSG00000229970, ENSG00000244239, COXFA4, AC007029.1, IGF2BP3, SPMIP4, CBX3, HNRNPA2B1, GGCT, AC018637.1, LSM5, AVL9, LINC00957, ENSG00000285596, ENSG00000290758, MIR6838, KCTD7,
ENSG00000284461, LOC100996437, AUTS2, AC211433.2, GTF2I, HIP1, PTPN12, SLC25A13, TECPR1, TRRAP, MCM7, AP4M1, LRCH4, FBXO24, UFSP1, ACHE, CUX1, FBXL13, ARMC10, SRPK2, CCDC71L, HBP1, CAV1, LSM8, GPR37,
AHCYL2, CEP41, CYREN, AC083862.3, BRAF, ZYX, ZNF862, TMUB1, AGAP3, FAM66B, PPP1R3B, ENSG00000248538, MTMR9, AF131216.4, FAM167A, TRMT9B, DLC1, TUSC3, HR, SORBS3, LOXL2, AC069120.1, KAT6A, VDAC3, ENSG00000254131,
AC064807.3, CA8, RPL7, ZBTB10, AC009812.1, RNU6-925P, CIBAR1-DT, CPQ, ENSG00000253669, RIMS2, LRP12, PVT1, DENND3, SLC52A2, ZNF517, SMARCA2, VLDLR, VLDLR-AS1, SNAPC3, ENSG00000231909, C9orf72, B4GALT1, B4GALT1-AS1, DNAJB5, DNAJB5-DT,
TESK1, ENSG00000288586, CCDC107, RMRP, AL133410.2, TMEM8B, ZBTB5, ALDH1B1, ENSG00000180071, ENSG00000204860, RNA5SP283, LINC01410, AL512625.3, CEMIP2, ZFAND5, ENSG00000288865, PCSK5, GCNT1, CEP78, ENSG00000289440, FRMD3, GKAP1, LOC124900638, HNRNPK, RMI1,
ISCA1, SPIN1, NXNL2, CKS2, LINC01508, BICD2, LOC101929748, CARD19, LOC101927993, CTSV, TSTD2, NCBP1, CORO2A, AL359182.1, CTNNAL1, PALM2AKAP2, AL138895.1, ENSG00000236643, PBX3, MVB12B, PTRH1, FPGS, ENG, DNM1, IER5L,
NTMT1, C9orf50, FNBP1, FAM78A, CACFD1, SLC2A6, RNU6ATAC, COL5A1, NACC2, NOTCH1, MIR4674, TMEM141, ENSG00000272896, TRAF2, MIR4479, MAN1B1, MAN1B1-DT, SSNA1, ANAPC2, TUBB4B, EXD3, NOXA1, KLHL15, XK, DYNLT3,
CDK16, VCF2, NRK, DOCK11, UBE2A, XIAP, HS6ST2, CD99L2, L1CAM, FLNA, RPL10, IKBKG, G6PD, KLHL17, VWA1, GNB1-DT, CFAP74, GPR153, HES2, NOL9, TAS1R1, PIK3CD, DISP3, MAD2L2, RNU5E-1,
AL021155.5, KAZN, FBXO42, CAPZB, MICOS10, CAMK2N1, HTR1D, LOC107984928, HMGCL, PAQR7, STMN1, MIR3917, ZNF593, UBXN11, HMGN2, ENSG00000289452, PIGV, MATN1-AS1, FABP3, AL354919.2, MARCKSL1, TMEM35B, ENSG00000284773, TRAPPC3, MAP7D1
